# Peripheral axonal neuropathy

Organism: Homo sapiens
Source: Human Phenotype Ontology gene annotations

An abnormality characterized by disruption of the normal functioning of peripheral axons.

Genes with this phenotype in their diseases (144):
- TYMP (thymidine phosphorylase): Mitochondrial neurogastrointestinal encephalomyopathy (ORPHA:298, frequent)
- MT-TF (mitochondrially encoded tRNA phenylalanine): MELAS (ORPHA:550, occasional)
- SLC25A19 (solute carrier family 25 member 19): progressive demyelinating neuropathy with bilateral striatal necrosis (OMIM:613710)
- MORC2 (MORC family CW-type zinc finger 2): developmental delay, impaired growth, dysmorphic facies, and axonal neuropathy (OMIM:619090, 11/15)
- HSPB8 (heat shock protein family B (small) member 8): Charcot-Marie-Tooth disease axonal type 2L (OMIM:608673)
- MTMR14 (myotubularin related protein 14): Autosomal dominant centronuclear myopathy (ORPHA:169189, occasional)
- LIG3 (DNA ligase 3): Mitochondrial neurogastrointestinal encephalomyopathy (ORPHA:298, frequent)
- PSAP (prosaposin): Krabbe disease due to saposin A deficiency (OMIM:611722, 1/1)
- SH3TC2 (SH3 domain and tetratricopeptide repeats 2): susceptibility to mononeuropathy of the median nerve, mild (OMIM:613353, 2/5)
- VCP (valosin containing protein): Autosomal dominant Charcot-Marie-Tooth disease type 2Y (ORPHA:435387, frequent)
- CCT5 (chaperonin containing TCP1 subunit 5): hereditary sensory and autonomic neuropathy with spastic paraplegia (OMIM:256840)
- SPG11 (SPG11 vesicle trafficking associated, spatacsin): Autosomal recessive spastic paraplegia type 11 (ORPHA:2822, very frequent); Charcot-Marie-Tooth disease axonal type 2X (OMIM:616668)
- INS (insulin): Isolated permanent neonatal diabetes mellitus (ORPHA:99885, occasional)
- CAPRIN1 (cell cycle associated protein 1): neurodegeneration, childhood-onset, with cerebellar ataxia and cognitive decline (OMIM:620636, 2/2)
- KIF1B (kinesin family member 1B): Charcot-Marie-Tooth disease type 2A1 (OMIM:118210, 2/2)
- PIGB (phosphatidylinositol glycan anchor biosynthesis class B): developmental and epileptic encephalopathy, 80 (OMIM:618580)
- MT-CO2 (mitochondrially encoded cytochrome c oxidase II): MELAS (ORPHA:550, occasional)
- MAP2K1 (mitogen-activated protein kinase kinase 1): cardiofaciocutaneous syndrome 1 (OMIM:115150, occasional)
- TRPV4 (transient receptor potential cation channel subfamily V member 4): metatropic dysplasia (OMIM:156530, occasional)
- UCHL1 (ubiquitin C-terminal hydrolase L1): spastic paraplegia 79A, autosomal dominant, with ataxia (OMIM:620221, 11/21)
- MME (membrane metalloendopeptidase): Spinocerebellar ataxia type 43 (ORPHA:497764, very frequent)
- VPS13D (vacuolar protein sorting 13 homolog D): autosomal recessive cerebellar ataxia-saccadic intrusion syndrome (OMIM:607317)
- REEP1 (receptor accessory protein 1): spinal muscular atrophy, distal, autosomal recessive, 6 (OMIM:620011, 1/1)
- RPS6KC1 (ribosomal protein S6 kinase C1): neurodevelopmental disorder with spasticity, thin corpus callosum, and decreased brain white matter (OMIM:621460, 1/1)
- FLRT1 (fibronectin leucine rich transmembrane protein 1): Spastic paraplegia-optic atrophy-neuropathy syndrome (ORPHA:320406, frequent)
- DNM2 (dynamin 2): Autosomal dominant centronuclear myopathy (ORPHA:169189, occasional)
- POLG (DNA polymerase gamma, catalytic subunit): Autosomal dominant progressive external ophthalmoplegia (ORPHA:254892, occasional); Mitochondrial neurogastrointestinal encephalomyopathy (ORPHA:298, frequent); sensory ataxic neuropathy, dysarthria, and ophthalmoparesis (OMIM:607459, 1/7)
- SCO2 (synthesis of cytochrome C oxidase 2): cardioencephalomyopathy, fatal infantile, due to cytochrome c oxidase deficiency 1 (OMIM:604377, 2/2)
- ATXN3 (ataxin 3): Machado-Joseph disease type 3 (ORPHA:276244, occasional)
- SPTBN4 (spectrin beta, non-erythrocytic 4): neurodevelopmental disorder with hypotonia, neuropathy, and deafness (OMIM:617519, 2/6)
- ATL1 (atlastin GTPase 1): neuropathy, hereditary sensory, type 1D (OMIM:613708)
- MT-TS1 (mitochondrially encoded tRNA serine 1 (UCN)): MELAS (ORPHA:550, occasional)
- EXOSC8 (exosome component 8): Pontocerebellar hypoplasia type 1 (ORPHA:2254, occasional)
- VRK1 (VRK serine/threonine kinase 1): Pontocerebellar hypoplasia type 1 (ORPHA:2254, occasional)
- KIF1A (kinesin family member 1A): spastic paraplegia 30A, autosomal dominant (OMIM:610357, frequent); intellectual disability, autosomal dominant 9 (OMIM:614255, 7/14)
- MARS1 (methionyl-tRNA synthetase 1): Charcot-Marie-Tooth disease axonal type 2U (OMIM:616280, 1/1)
- SERPING1 (serpin family G member 1): hereditary angioedema with C1Inh deficiency (OMIM:106100, 1/1)
- RNF220 (ring finger protein 220): leukodystrophy, hypomyelinating, 23, with ataxia, deafness, liver dysfunction, and dilated cardiomyopathy (OMIM:619688, 4/9)
- HK1 (hexokinase 1): Charcot-Marie-Tooth disease type 4G (ORPHA:99953, very frequent)
- EXOSC3 (exosome component 3): Pontocerebellar hypoplasia type 1 (ORPHA:2254, occasional)
- ATAD3A (ATPase family AAA domain containing 3A): pontocerebellar hypoplasia, hypotonia, and respiratory insufficiency syndrome, neonatal lethal (OMIM:618810, 5/7); Ocular anomalies-axonal neuropathy-developmental delay syndrome (ORPHA:496790, frequent); Harel-Yoon syndrome (OMIM:617183, 5/7)
- BRAF (B-Raf proto-oncogene, serine/threonine kinase): cardiofaciocutaneous syndrome 1 (OMIM:115150, occasional)
- NEFL (neurofilament light chain): Autosomal dominant Charcot-Marie-Tooth disease type 2E (ORPHA:99939, very frequent)
- MT-TH (mitochondrially encoded tRNA histidine): MELAS (ORPHA:550, occasional)
- MPV17 (mitochondrial inner membrane protein MPV17): Charcot-Marie-Tooth disease, axonal, type 2EE (OMIM:618400, 10/11); mitochondrial DNA depletion syndrome 6 (hepatocerebral type) (OMIM:256810, 4/4)
- RRM2B (ribonucleotide reductase regulatory TP53 inducible subunit M2B): Autosomal dominant progressive external ophthalmoplegia (ORPHA:254892, occasional); Mitochondrial neurogastrointestinal encephalomyopathy (ORPHA:298, frequent)
- MT-TE (mitochondrially encoded tRNA glutamic acid): Myopathy and diabetes mellitus (ORPHA:2596, occasional)
- SYNE1 (spectrin repeat containing nuclear envelope protein 1): autosomal recessive ataxia, Beauce type (OMIM:610743, very rare)
- MICU1 (mitochondrial calcium uptake 1): Proximal myopathy with extrapyramidal signs (ORPHA:401768, occasional); proximal myopathy with extrapyramidal signs (OMIM:615673, occasional)
- NAGA (alpha-N-acetylgalactosaminidase): alpha-N-acetylgalactosaminidase deficiency type 2 (OMIM:609242)
- DARS2 (aspartyl-tRNA synthetase 2, mitochondrial): Leukoencephalopathy with brain stem and spinal cord involvement-high lactate syndrome (ORPHA:137898, occasional); leukoencephalopathy with brain stem and spinal cord involvement-high lactate syndrome (OMIM:611105)
- TBCE (tubulin folding cofactor E): Early-onset progressive encephalopathy-spastic ataxia-distal spinal muscular atrophy syndrome (ORPHA:496756, frequent); encephalopathy, progressive, with amyotrophy and optic atrophy (OMIM:617207)
- KLC2 (kinesin light chain 2): Spastic paraplegia-optic atrophy-neuropathy syndrome (ORPHA:320406, frequent)
- KCNJ10 (potassium inwardly rectifying channel subfamily J member 10): EAST syndrome (ORPHA:199343, occasional)
- PIK3R5 (phosphoinositide-3-kinase regulatory subunit 5): ataxia with oculomotor apraxia type 3 (OMIM:615217, 3/4)
- MT-ATP6 (mitochondrially encoded ATP synthase 6): MT-ATP6-related mitochondrial spastic paraplegia (ORPHA:320360, frequent)
- DHX9 (DExH-box helicase 9): intellectual developmental disorder, autosomal dominant 75 (OMIM:620988, 1/2)
- ZFYVE26 (zinc finger FYVE-type containing 26): hereditary spastic paraplegia 15 (OMIM:270700, 5/9); Kjellin syndrome (ORPHA:100996, frequent)
- KRAS (KRas proto-oncogene, GTPase): cardiofaciocutaneous syndrome 1 (OMIM:115150, occasional); cardiofaciocutaneous syndrome 2 (OMIM:615278)
- ATP1A3 (ATPase Na+/K+ transporting subunit alpha 3): cerebellar ataxia-areflexia-pes cavus-optic atrophy-sensorineural hearing loss syndrome (OMIM:601338, 1/10)
- ATP11A (ATPase phospholipid transporting 11A): leukodystrophy, hypomyelinating, 24 (OMIM:619851, 1/1)
- TWNK (twinkle mtDNA helicase): Autosomal dominant progressive external ophthalmoplegia (ORPHA:254892, occasional); sensory ataxic neuropathy, dysarthria, and ophthalmoparesis (OMIM:607459, 1/7)
- POLG2 (DNA polymerase gamma 2, accessory subunit): Autosomal dominant progressive external ophthalmoplegia (ORPHA:254892, occasional); mitochondrial dna depletion syndrome 16B (neuroophthalmic type) (OMIM:619425, 1/1)
- STAT3 (signal transducer and activator of transcription 3): Isolated permanent neonatal diabetes mellitus (ORPHA:99885, occasional)
- AARS1 (alanyl-tRNA synthetase 1): Charcot-Marie-Tooth disease axonal type 2N (OMIM:613287)
- ERBB2 (erb-b2 receptor tyrosine kinase 2): visceral neuropathy, familial, 2, autosomal recessive (OMIM:619465, 2/2)
- TNXB (tenascin XB): Classical-like Ehlers-Danlos syndrome type 1 (ORPHA:230839, occasional)
- TRIM2 (tripartite motif containing 2): Charcot-Marie-Tooth disease type 2R (OMIM:615490)
- KCNJ11 (potassium inwardly rectifying channel subfamily J member 11): Isolated permanent neonatal diabetes mellitus (ORPHA:99885, occasional)
- ASCC1 (activating signal cointegrator 1 complex subunit 1): spinal muscular atrophy with congenital bone fractures 2 (OMIM:616867)
- ABCD1 (ATP binding cassette subfamily D member 1): X-linked cerebral adrenoleukodystrophy (ORPHA:139396, frequent)
- MT-ND4 (mitochondrially encoded NADH dehydrogenase 4): MELAS (ORPHA:550, occasional)
- AMPD2 (adenosine monophosphate deaminase 2): pontocerebellar hypoplasia type 9 (OMIM:615809)
- COA7 (cytochrome c oxidase assembly factor 7): spinocerebellar ataxia, autosomal recessive, with axonal neuropathy 3 (OMIM:618387)
- HSPB1 (heat shock protein family B (small) member 1): Autosomal dominant Charcot-Marie-Tooth disease type 2F (ORPHA:99940, very frequent)
- MPZ (myelin protein zero): Charcot-Marie-Tooth disease type 1B (ORPHA:101082, frequent)
- GCK (glucokinase): Isolated permanent neonatal diabetes mellitus (ORPHA:99885, occasional)
- COASY (Coenzyme A synthase): COASY protein-associated neurodegeneration (ORPHA:397725, very frequent)
- IBA57 (iron-sulfur cluster assembly factor IBA57): Autosomal recessive spastic paraplegia type 74 (ORPHA:468661, very frequent); hereditary spastic paraplegia 74 (OMIM:616451)
- KLHL9 (kelch like family member 9): KLHL9-related early-onset distal myopathy (ORPHA:399081, very rare)
- MT-ND6 (mitochondrially encoded NADH dehydrogenase 6): MELAS (ORPHA:550, occasional)
- ABCA1 (ATP binding cassette subfamily A member 1): Tangier disease (OMIM:205400); Tangier disease (ORPHA:31150, frequent)
- MYF6 (myogenic factor 6): Autosomal dominant centronuclear myopathy (ORPHA:169189, occasional)
- RNF170 (ring finger protein 170): spastic paraplegia 85, autosomal recessive (OMIM:619686, 2/7)
- CYP2U1 (cytochrome P450 family 2 subfamily U member 1): hereditary spastic paraplegia 56 (OMIM:615030, 5/7); Autosomal recessive spastic paraplegia type 56 (ORPHA:320411, occasional)
- ERCC6 (ERCC excision repair 6, chromatin remodeling factor): Cockayne syndrome type 3 (ORPHA:90324, frequent)
- RETREG1 (reticulophagy regulator 1): neuropathy, hereditary sensory and autonomic, type 2B (OMIM:613115, 4/4)
- PLOD1 (procollagen-lysine,2-oxoglutarate 5-dioxygenase 1): Kyphoscoliotic Ehlers-Danlos syndrome due to lysyl hydroxylase 1 deficiency (ORPHA:1900, very rare)
- RYR1 (ryanodine receptor 1): Autosomal dominant centronuclear myopathy (ORPHA:169189, occasional)
- PNPLA6 (patatin like domain 6, lysophospholipase): Oliver-McFarlane syndrome (OMIM:275400, 3/7)
- TUBB3 (tubulin beta 3 class III): fibrosis of extraocular muscles, congenital, 3A, with or without extraocular involvement (OMIM:600638, 4/8)
- KIF5A (kinesin family member 5A): Autosomal dominant spastic paraplegia type 10 (ORPHA:100991, frequent)
- PRPS1 (phosphoribosyl pyrophosphate synthetase 1): phosphoribosylpyrophosphate synthetase superactivity (OMIM:300661, 1/1)
- ERCC8 (ERCC excision repair 8, CSA ubiquitin ligase complex subunit): Cockayne syndrome type 3 (ORPHA:90324, frequent)
- GLE1 (GLE1 RNA export mediator): lethal arthrogryposis-anterior horn cell disease syndrome (OMIM:611890)
- MAP2K2 (mitogen-activated protein kinase kinase 2): cardiofaciocutaneous syndrome 1 (OMIM:115150, occasional)
- DYNC1H1 (dynein cytoplasmic 1 heavy chain 1): cortical dysplasia, complex, with other brain malformations 13 (OMIM:614563, 3/8)
- KARS1 (lysyl-tRNA synthetase 1): DEAFNESS, CONGENITAL, AND ADULT-ONSET PROGRESSIVE LEUKOENCEPHALOPATHY (OMIM:619196, 1/1)
- WFS1 (wolframin ER transmembrane glycoprotein): Wolfram-like syndrome (ORPHA:411590, frequent)
- GBE1 (1,4-alpha-glucan branching enzyme 1): adult polyglucosan body disease (OMIM:263570)
- VPS41 (VPS41 subunit of HOPS complex): spinocerebellar ataxia, autosomal recessive 29 (OMIM:619389, 1/1)
- PLXNA1 (plexin A1): Dworschak-Punetha neurodevelopmental syndrome (OMIM:619955, 1/7)
- TTR (transthyretin): amyloidosis, hereditary systemic 1 (OMIM:105210)
- GNB2 (G protein subunit beta 2): neurodevelopmental disorder with hypotonia and dysmorphic facies (OMIM:619503, 1/12)
- PDX1 (pancreatic and duodenal homeobox 1): Isolated permanent neonatal diabetes mellitus (ORPHA:99885, occasional)
- ELOVL5 (ELOVL fatty acid elongase 5): spinocerebellar ataxia type 38 (OMIM:615957, 5/8)
- PLA2G6 (phospholipase A2 group VI): PLA2G6-related neurodegeneration, infantile-onset (ORPHA:35069, frequent)
- AGTPBP1 (ATP/GTP binding carboxypeptidase 1): Pontocerebellar hypoplasia type 1 (ORPHA:2254, occasional)
- VPS13A (vacuolar protein sorting 13 homolog A): Choreoacanthocytosis (ORPHA:2388, frequent); VPS13A-related neurodegenerative disease (OMIM:200150, 2/2)
- ATP13A2 (ATPase cation transporting 13A2): Autosomal recessive spastic paraplegia type 78 (ORPHA:513436, very frequent); autosomal recessive spastic paraplegia type 78 (OMIM:617225, 4/5)
- MT-TW (mitochondrially encoded tRNA tryptophan): MELAS (ORPHA:550, occasional)
- ELOVL4 (ELOVL fatty acid elongase 4): spinocerebellar ataxia type 34 (OMIM:133190, 4/8)
- EXOSC9 (exosome component 9): Pontocerebellar hypoplasia type 1 (ORPHA:2254, occasional)
- ARHGAP19 (Rho GTPase activating protein 19): Charcot-Marie-Tooth disease type 2KK (OMIM:621466, 2/2)
- ABCC8 (ATP binding cassette subfamily C member 8): Isolated permanent neonatal diabetes mellitus (ORPHA:99885, occasional)
- MT-CO1 (mitochondrially encoded cytochrome c oxidase I): MELAS (ORPHA:550, occasional)
- MT-ND5 (mitochondrially encoded NADH dehydrogenase 5): MELAS (ORPHA:550, occasional)
- ALDH18A1 (aldehyde dehydrogenase 18 family member A1): Autosomal dominant spastic paraplegia type 9B (ORPHA:447757, occasional)
- FBLN5 (fibulin 5): macular degeneration, age-related, 3 (OMIM:608895, 18/18)
- MTRFR (mitochondrial translation release factor in rescue): Combined oxidative phosphorylation defect type 7 (ORPHA:254930, frequent); hereditary spastic paraplegia 55 (OMIM:615035)
- SPTAN1 (spectrin alpha, non-erythrocytic 1): neuronopathy, distal hereditary motor, autosomal dominant 11 (OMIM:620528, 3/3); spastic paraplegia 91, autosomal dominant, with or without cerebellar ataxia (OMIM:620538, 4/27)
- IFRD1 (interferon related developmental regulator 1): Spinocerebellar ataxia type 18 (ORPHA:98771, occasional)
- DGUOK (deoxyguanosine kinase): autosomal recessive progressive external ophthalmoplegia with mitochondrial DNA deletions 4 (OMIM:617070)
- FDXR (ferredoxin reductase): multiple mitochondrial dysfunctions syndrome 9B (OMIM:620887, 1/1)
- MCM3AP (minichromosome maintenance complex component 3 associated protein): peripheral neuropathy, autosomal recessive, with or without impaired intellectual development (OMIM:618124, 2/2)
- BIN1 (bridging integrator 1): Autosomal dominant centronuclear myopathy (ORPHA:169189, occasional)
- DDHD1 (DDHD domain containing 1): hereditary spastic paraplegia 28 (OMIM:609340, 1/3)
- SLC12A6 (solute carrier family 12 member 6): agenesis of the corpus callosum with peripheral neuropathy (OMIM:218000)
- TRIP4 (thyroid hormone receptor interactor 4): spinal muscular atrophy with congenital bone fractures 1 (OMIM:616866)
- MFN2 (mitofusin 2): multiple symmetric lipomatosis (OMIM:151800, 1/1); Charcot-Marie-Tooth disease, axonal, autosomal recessive, type 2a2b; (OMIM:617087)
- MT-ND1 (mitochondrially encoded NADH dehydrogenase 1): MELAS (ORPHA:550, occasional)
- MT-CO3 (mitochondrially encoded cytochrome c oxidase III): MELAS (ORPHA:550, occasional)
- AFG3L2 (AFG3 like matrix AAA peptidase subunit 2): Early-onset spastic ataxia-myoclonic epilepsy-neuropathy syndrome (ORPHA:313772, frequent); optic atrophy 12 (OMIM:618977, 1/1)
- GBA2 (glucosylceramidase beta 2): Autosomal recessive cerebellar ataxia with late-onset spasticity (ORPHA:352641, frequent); Autosomal recessive spastic paraplegia type 46 (ORPHA:320391, occasional)
- NEMF (nuclear export mediator factor): intellectual developmental disorder with speech delay and axonal peripheral neuropathy (OMIM:619099, 4/4)
- MT-TL1 (mitochondrially encoded tRNA leucine 1 (UUA/G)): MELAS (ORPHA:550, occasional)
- TDP1 (tyrosyl-DNA phosphodiesterase 1): spinocerebellar ataxia, autosomal recessive, with axonal neuropathy 1 (OMIM:607250)
- SETX (senataxin): spinocerebellar ataxia, autosomal recessive, with axonal neuropathy 2 (OMIM:606002, 8/8)
- SLC25A4 (solute carrier family 25 member 4): Autosomal dominant progressive external ophthalmoplegia (ORPHA:254892, occasional)
- DCAF8 (DDB1 and CUL4 associated factor 8): giant axonal neuropathy 2 (OMIM:610100)
- SLC25A46 (solute carrier family 25 member 46): neuropathy, hereditary motor and sensory, type 6B (OMIM:616505, 2/2); Pontocerebellar hypoplasia type 1 (ORPHA:2254, occasional)
- MT-TS2 (mitochondrially encoded tRNA serine 2 (AGU/C)): MELAS (ORPHA:550, occasional)
- MT-TQ (mitochondrially encoded tRNA glutamine): MELAS (ORPHA:550, occasional)
- OPA1 (OPA1 mitochondrial dynamin like GTPase): mitochondrial DNA depletion syndrome 14 (OMIM:621481, 1/1)

Further genes annotated to more specific terms (53):
AIFM1, SPG7, XRCC4, COX20, RCC1, GMPPA, PEX10, SPTLC2, HARS1, RTN2, PLEKHG4, KPNA3, RRM1, HNRNPA2B1, HMBS, C19orf12, FGF14, NEFH, EEFSEC, COG8, HEXB, GJC2, PRICKLE1, KCNK9, LMNA,
RNU4-2, DHX16, SPTLC1, XK, FXN, ACOX1, AAAS, CAPN1, NEUROG1, VWA1, WDR48, TRAPPC11, TK2, CTSD, HNRNPA1, ATL3, IARS2, SHMT2, SAMD9L, GAN, TOP3A, PIEZO2, TBCD, PTRHD1, GDAP1,
HINT1, PLD3, WARS1

Identifier: HP:0003477
Synonyms: Axonal neuropathy; Axonal peripheral neuropathy
Parent terms: is a Peripheral axonal degeneration; is a Peripheral neuropathy
Child terms with annotated genes: Sensory axonal neuropathy (44); Motor axonal neuropathy (44); Chronic axonal neuropathy (7)
